sex-chromosome dosage compensation
Xenopus tropicalis, Gene Ontology annotations

Compensating for the variation in the unpaired sex chromosome:autosome chromosome ratios between sexes by activation or inactivation of genes on one or both of the sex chromosomes.

Identifier: GO:0007549
Synonyms: sex chromosome dosage compensation
Parent terms: is a epigenetic regulation of gene expression
Aspect: biological process
Evidence codes: IBA biological aspect of ancestor

Genes annotated directly (1):
- brca1 (breast cancer 1): involved in, IBA
